Phenotype: reticulophagy: decreased
Species: Saccharomyces cerevisiae S288C
Database: Saccharomyces Genome Database phenotype annotations
Description: A form of macroautophagy selective for the endoplasmic reticulum that occurs in response to starvation, ER stress, aggregate accumulation or during a shift in environmental conditions.
Child terms with annotated genes: reticulophagy: decreased (sirolimus) (66)

Genes whose perturbation gives this phenotype (11):
- YPT1 (Rab family GTPase YPT1): reduction of function, classical genetics, defective macro-ER-phagy, indicated by increased levels of a reporter cargo protein and aberrant ER  PMID:26181331
- VPS21 (Rab family GTPase VPS21): null, classical genetics, defective macro-ER-phagy, indicated by accumulation of a reporter cargo protein in autophagosomes PMID:26181331
- ATG1 (serine/threonine protein kinase ATG1): null, classical genetics, defective macro-ER-phagy, indicated by increased levels of a reporter cargo protein and aberrant ER  PMID:26181331
- EGD2 (Egd2p): null, classical genetics, glycerol-containing, slight reduction in ER-phagy compared to wt in glycerol grown cells at 72 hours; assayed using Sec63 PMID:38177147
- EGD1 (Egd1p): null, classical genetics, glycerol-containing, slight reduction in ER-phagy compared to wt in glycerol grown cells at 72 hours; assayed using Sec63 PMID:38177147
- ATG2 (Atg2p): null, classical genetics, defective macro-ER-phagy, indicated by increased levels of a reporter cargo protein PMID:26181331
- ATG9 (autophagy protein ATG9): null, classical genetics, defective macro-ER-phagy, indicated by increased levels of a reporter cargo protein PMID:26181331
- NEM1 (Nem1-Spo7 phosphatase catalytic subunit NEM1): null, classical genetics, nonfermentable carbon source, decrease in reticulophagy assessed by processing of Sec63-mCherry PMID:29305265
- SPO7 (Nem1-Spo7 phosphatase regulatory subunit SPO7): null, classical genetics, nonfermentable carbon source, decrease in reticulophagy assessed by processing of Sec63-mCherry PMID:29305265
- ATG8 (ubiquitin-like protein ATG8): null, classical genetics, defective macro-ER-phagy, indicated by increased levels of a reporter cargo protein and aberrant ER  PMID:26181331
- ATG11 (autophagy protein ATG11): null, classical genetics, defective macro-ER-phagy, indicated by increased levels of a reporter cargo protein and aberrant ER  PMID:26181331

Further genes annotated to more specific terms (61):
SST2, YPT6, DOA4, ATG12, VID28, SFB3, YPT7, VPS38, VPS4, ATG40, ATG14, ATG18, SWS2, VAM10, SHP1, ATG7, ATG39, VAM7, ATG5, ATG31, MYO5, VAC7, FPK1, BCH2, FMC1,
VPS5, TRS85, END3, ATG4, BEM2, VPS30, PEX34, CCZ1, GIC2, PEP4, ATG15, VPS13, STE20, MFA2, LNP1, NAS2, IPK1, ATG13, ATG16, PPZ1, VAM3, ATG29, SEC66, RIM15, VPS34,
VPS35, VPS16, DID4, ATG3, ATG10, APQ12, PLC1, VPS8, SLM4, ATG17, EFM4
